Disease: multiple synostoses syndrome 1
Species: Homo sapiens
Database: GenCC gene-disease validity submissions
Identifier: MONDO:0008519

Genes (1):
- NOG (noggin): strong (autosomal dominant, Labcorp Genetics (formerly Invitae)) PMID:11846737 PMID:12089654; definitive (autosomal dominant, G2P) PMID:10069712 PMID:11545688
